Gene list: GOBP_PROTEIN_LOCALIZATION_TO_CELL_PERIPHERY
Species: Mus musculus
Database: MSigDB 2026.2.Mm, GO biological process
Description: protein localization to cell periphery
Exact source: GO:1990778

Members (423):
Abca12, Abca2, Abi3, Acsl3, Actb, Actn2, Actr3, Adam10, Adam22, Adcy6, Adipoq, Ager, Agr2, Akap5, Akt1, Akt2, Aldh7a1, Amn, Ank1, Ank2, Ank3, Anxa2, Ap2m1, Ap3b1, Ap4m1,
Appl1, Ar, Arf6, Arfrp1, Arhgap44, Arhgef16, Arl13a, Arl13b, Arl3, Arl6, Arl6ip5, Arrb1, Atp1b1, Atp1b3, Atp2b4, Atp2c1, Atp2c2, Atp6ap1, Bag4, Bbip1, Bbs1, Bbs2, Bcl2l1, Bloc1s6, Blzf1,
Bsg, C1ql2, C1ql3, C2cd5, Cacna2d2, Cacnb2, Cacnb3, Cacng2, Cacng3, Cacng7, Camk2a, Camk2b, Camk2d, Camk2g, Cask, Cav3, Ccdc88a, Cd36, Cd81, Cdh1, Cdk5, Cib1, Clip1, Clip3, Cln3,
Clstn1, Cltc, Cnih3, Cnpy4, Cnst, Commd1, Cplx1, Crb3, Crhbp, Csk, Csnk2a1, Csrp3, Dab2, Dag1, Dchs1, Dennd4c, Dlg1, Dlg2, Dlg3, Dlg4, Dpp10, Dpp6, Dsg1a, Dsg1b, Dsg1c,
Dtnbp1, Duoxa1, Duoxa2, Efcab7, Efr3a, Efr3b, Egfr, Ehd1, Ehd2, Ehd3, Ehd4, Eif4g1, Emp2, Epb41, Epb41l1, Epb41l2, Epb41l3, Epha2, Epha3, Ephb1, Ephb2, Epm2a, Erbb2, Erbb4, Errfi1,
Exoc4, Exoc5, Exoc7, Ezr, F11r, Fcer1g, Fcho2, Fgf13, Flna, Flot1, Flot2, Frmd8, Fyb1, Fyb2, Gabarap, Gak, Gas6, Gga1, Gga2, Gga3, Ghsr, Git1, Gnai1, Golga4, Golga7,
Golph3, Golph3l, Gpc4, Gpc6, Gper1, Gphn, Gpr158, Gpr179, Gpsm2, Grin1, Grin2a, Grin2c, Grip1, Grip2, Gripap1, Grk2, Gsk3b, Hectd1, Hras, Hsp90b1, Hycc1, Hycc2, Ift20, Ift27, Ift80,
Ikbkb, Ilk, Inpp5k, Ins1, Ins2, Iqsec2, Itga3, Itgb1, Itgb1bp1, Jup, Kalrn, Kat2a, Kcnb1, Kcnb2, Kcnip3, Kcnip4, Kcnj11, Kif13a, Kif1b, Kif2c, Kif5b, Krt18, L1cam, Lama5, Large1,
Ldlrap1, Lgals3, Lgi1, Lhfpl4, Lpar1, Lrp1, Lrp6, Lrrc15, Lrrc7, Lyn, Lypd1, Lypla1, Lyplal1, Lztfl1, Macf1, Magi2, Map2k1, Map7, Mapk10, Mesd, Mest, Mex3b, Mfsd8, Misp, Mmp14,
Mrap, Mrap2, Myadm, Mylk, Myo1f, Myo5a, Myo5b, Nbea, Negr1, Neto1, Neto2, Nfasc, Ngdn, Nherf1, Nherf2, Nherf4, Nhlrc1, Nkd2, Nptx1, Nptx2, Nptxr, Nrxn1, Nrxn3, Nsf, Nsg1,
Nubp1, Numa1, Numb, Ogt, Olfm1, Olfm2, Optn, P2ry1, Pacs1, Pacs2, Pacsin1, Palm, Pals1, Pdpk1, Pdzk1, Pgap2, Pgrmc1, Phaf1, Pias1, Picalm, Pid1, Pigw, Pik3r1, Pik3r2, Pip5k1a,
Pkdcc, Pkp1, Pkp2, Pkp3, Plekhf1, Plk1, Pls1, Ppfia1, Ppil2, Ppp1r9b, Ppp2r5a, Pram1, Prepl, Prkaa1, Prkaca, Prkci, Prkcz, Prkg2, Prnp, Prph2, Ptch1, Ptpn9, Rab10, Rab11a, Rab11fip2,
Rab11fip3, Rab13, Rab26, Rab29, Rab31, Rab34, Rab38, Rab7, Rab8a, Rabep1, Rac1, Rack1, Ramp1, Ramp2, Ramp3, Rangrf, Rap1a, Rapgef4, Rapsn, Rdx, Rer1, Rhbdf2, Rhog, Rhoq, Rilpl1,
Rilpl2, Rock1, Rock2, S100a10, Sacm1l, Sapcd2, Scarb2, Scn3b, Sco1, Scp2, Scrib, Sesn2, Sfn, Sirt6, Skap1, Slc1a1, Slc4a1, Slmap, Smurf1, Snap23, Snap47, Snca, Snx27, Sorbs1, Sorl1,
Sptbn1, Sptbn4, Sqstm1, Stac, Stac2, Stac3, Stx11, Stx3, Stx4a, Stx7, Stx8, Stxbp1, Sys1, Sytl2, Tesc, Tgfb1, Tm9sf5, Tmbim1, Tmed2, Tmem108, Tmem150a, Tmem59, Tmem88, Tnf, Tnfrsf1a,
Tnik, Tpbg, Traf6, Trarg1, Trem2, Trip11, Tsc2, Tspan14, Tspan15, Tspan18, Tspan33, Tspan5, Ttc7, Ttc7b, Ttc8, Tub, Umod, Vamp2, Vamp3, Vamp4, Vamp5, Vamp8, Vil1, Vps26b, Vps35,
Vps4a, Vti1b, Vwc2, Washc1, Wdr19, Wdr24, Wdr44, Wdr59, Wdr72, Wnk1, Wnk3, Wnk4, Wnt3a, Ypel4, Zdhhc2, Zdhhc22, Zdhhc23, Zdhhc3, Zdhhc4, Zdhhc5, Zdhhc7, Zdhhc8, Zfyve27
